# kinetochore assembly

Organism: Gallus gallus
Source: Gene Ontology annotations
Aspect: biological process
Evidence codes: IBA biological aspect of ancestor; IEA electronic annotation; ISS sequence or structural similarity

The aggregation, arrangement and bonding together of a set of components to form the kinetochore, a multisubunit complex that is located at the centromeric region of DNA and provides an attachment point for the spindle microtubules.

Genes annotated directly (5):
- H3-3B (H3.3 variant histone B): involved in, IBA
- DLGAP5 (DLG associated protein): involved in, IBA
- CENPC (centromere protein C): involved in, IEA; IBA
- CENPW (centromere protein W): involved in, IEA; IBA
- MIS12 (MIS12, kinetochore complex component): involved in, IBA; IEA; ISS

Genes annotated directly: involved in, IEA (8):
CENPA, CENPE, CENPH, CENPK, CENPO, CENPT, CENPX, POGZ

Further genes annotated to more specific terms (9):
CENPI, CENPN, CENPP, HJURP, ITGB3BP, KNTC1, MIS18A, NASP, OIP5

Identifier: GO:0051382
Parent terms: is a kinetochore organization; is a protein-containing complex assembly; is a membraneless organelle assembly
Child terms with annotated genes: CENP-A containing chromatin assembly (9); protein localization to kinetochore involved in kinetochore assembly (1)
